Mesoderm cell, Brain
Mus musculus, CellMarker 2.0

Cell Ontology: CL:0000222
Papers: Transcriptional and functional divergence in lateral hypothalamic glutamate neurons that project to the lateral habenula and ventral tegmental area. Neuron 2021 (PMID 34624220)
Tissue: Brain
Condition: normal

Marker genes (1):
- Lgfbp7: experiment (PMID 34624220)
